Gene set: Poisoning by hormones and synthetic substitutes
Species: Homo sapiens
Database: Enrichr library PheWeb 2019
Set type: genes mapped to variants associated with a trait
Resource: http://pheweb.sph.umich.edu/

Genes (14):
SNX7 PMFBP1 TENM1 BRINP3 LAMA4 AC016251.1 STUM PRDM2 ERG ADIPOQ ABTB3 PLPPR1 YEATS2 PRKCQ
